Disease: Profound intellectual disabilities
Species: Homo sapiens
Database: DisGeNET, all sources
UMLS: C3161330
Class: Mental or Behavioral Dysfunction

Score 0.1 to 0.3 (111):
ADAR, AGTR2, ATIC, ATP6V1A, ATP6V1E1, KIF1A, BUB1B, CLCN4, CLIC2, DLG3, DMD, ERCC6, ACSL4, FKTN, FGFR3, FH, GDI1, HCFC1, HSPD1, IDS, KCNJ6, MECP2, MTR, PAK3, PIK3R2,
PRPS1, RPS6KA3, SCN8A, ST3GAL3, SLC1A2, SMS, SPTAN1, ELOVL4, CDKL5, SYP, TBCD, TSPAN7, UBTF, VARS1, ZNF711, ZNF41, RNF113A, AIMP2, USP9X, OFD1, SYNJ1, ST3GAL5, AP1S2, LARGE1, ZNHIT3,
ARHGEF6, FRMPD4, MED12, DNM1L, HUWE1, SLC9A6, RNASEH2A, POMT1, CNPY3, MID2, IL1RAPL1, TREX1, CNKSR2, RAB18, IQSEC2, ATP6V0A2, FTSJ1, SAMHD1, POMT2, YARS2, SEPSECS, IER3IP1, PIGP, PCDH12, TUBA8,
ADAM22, DPM3, NDE1, PIGG, VPS53, POMGNT1, CCDC88A, NGLY1, VPS11, WDR45B, SHROOM4, PCDH19, GUF1, STEEP1, SLC39A8, IFIH1, STRA6, ARV1, UPF3B, FKRP, RNASEH2B, ALG13, ASXL3, PUS3, RNASEH2C,
SLC9A7, RAB39B, HGSNAT, PTCHD1, ARX, ASXL1, UNC80, ZNF81, USP27X, CRPPA, OCLN

Score below 0.1, mostly text-mined (1):
NEXMIF
